Organism: Homo sapiens
Source: Harmonizome dataset GO Molecular Function Annotations 2025
Set type: molecular function
Association: gene-molecular function associations from curated gene annotations
Measurement: association by literature curation

Genes (13):
BEST2, ITPR1, ITPR3, KCNA10, MCOLN1, RYR1, RYR2, RYR3, TPCN1, TPCN2, TRPA1, TRPM2, TRPV1

Gene list: intracellularly ligand-gated monoatomic ion channel activity
Link: http://amigo.geneontology.org/amigo/term/GO:0005217
